Gene list: renal cell carcinoma
Species: Homo sapiens
Database: Harmonizome dataset GWASdb SNP-Disease Associations
Description: A carcinoma arising from the renal parenchyma. The incidence of renal cell carcinoma has increased by 35% from 1973 to 1991. There is a strong correlation between cigarette smoking and the development of renal cell carcinoma. The clinical presentation includes : hematuria, flank pain and a palpable lumbar mass. A high percentage of renal cell carcinomas are diagnosed when an ultrasound is performed for other purposes. Diagnostic procedures include: ultra sound, intravenous pyelography and computed tomography (CT). Radical nephrectomy is the standard intervention procedure. Renal cell carcinoma is generally considered to be resistant to radiation treatment and chemotherapy.. A heterogeneous group of sporadic or hereditary carcinoma derived from cells of the KIDNEYS. There are several subtypes including the clear cells, the papillary, the chromophobe, the collecting duct, the spindle cells (sarcomatoid), or mixed cell-type carcinoma. (Experimental Factor Ontology, EFO_0000681)
Link: http://jjwanglab.org/gwasdb/gwasdb2/gwasdb2/go_trait/DOID:4450
Set type: disease
Association: gene-disease associations by manual GWAS curation
Measurement: genetic association by data aggregation from genome-wide association and other genetic association studies

Genes (79):
EPAS1 ITPR2 ZEB2 SCARB1 PDZD2 CEP85L USP10 APBA2 TMEM44 KAT2B LINC00189 DCC ABCC1 FARP1 CACNA1C OGFRL1 FRMD8 ASCC2 PCSK6 IQSEC3 MAN1B1 SHROOM3 LOC146513 MIR99AHG CNTN4
ZMYND15 TTYH1 LOC100507195 BTNL2 ALKBH6 DOCK1 CLIP3 SRGAP1 PTPRO PAQR5 GPA33 ADARB2 AIFM2 SP100 KCNJ6 GTSF1 RNF168 FAM13A DPH6 FOXP1 MRPL23 ARHGEF10 PPA2 DLG2 PRKN
GNAI1 NUDT3 PITPNM3 DOCK5 CDH23 DGKI TMEM222 CEP128 DAB1 PKHD1 GABRB1 AADACL3 ARID1A INSC LOXHD1 MARCHF1 MTHFR SLIT3 MROH2A RAI1 MTUS1 ADGRB3 SASH1 ONECUT2 GPR17
AXIN2 ZC3HC1 DNAH12 TMEM132D
